# resistance to chemicals: decreased (sodium chloride)

Organism: Saccharomyces cerevisiae S288C
Source: Saccharomyces Genome Database phenotype annotations

Genes whose perturbation gives this phenotype (58):
- ABP1 (Abp1p): null, classical genetics, viability reduced relative to wildtype at all time points examined PMID:9190214
- AGC1 (citrin): null, heterozygous diploid, systematic mutation set PMID:24360837
- ATP16 (F1F0 ATP synthase subunit delta): null, heterozygous diploid, systematic mutation set PMID:24360837
- CCR4 (CCR4-NOT core exoribonuclease subunit CCR4): null, classical genetics PMID:12395202
- CDC73 (Cdc73p): null, classical genetics PMID:12395202
- CKB2 (casein kinase 2 regulatory subunit CKB2): null, heterozygous diploid, systematic mutation set PMID:24360837
- CMD1 (calmodulin): null, heterozygous diploid, systematic mutation set PMID:24360837
- CNB1 (calcineurin regulatory subunit B): null, homozygous diploid, systematic mutation set PMID:24360837
- DED81 (asparagine--tRNA ligase DED81): null, heterozygous diploid, systematic mutation set PMID:24360837
- ELM1 (serine/threonine protein kinase ELM1): null, classical genetics PMID:18757815
- ELP3 (Elongator subunit ELP3): null, classical genetics, NaCl sensitivity represents sodium toxicity rather than general ionic sensitivity PMID:10024884; null, classical genetics PMID:17018299
- ENA1 (Na(+)/Li(+)-exporting P-type ATPase ENA1): null, classical genetics PMID:18757815
- GAS4 (1,3-beta-glucanosyltransferase): null, heterozygous diploid, systematic mutation set PMID:24360837
- GCD1 (translation initiation factor eIF2B subunit gamma): null, heterozygous diploid, systematic mutation set PMID:24360837
- GCD2 (translation initiation factor eIF2B subunit delta): null, heterozygous diploid, systematic mutation set PMID:24360837
- GCD6 (translation initiation factor eIF2B catalytic subunit epsilon): null, heterozygous diploid, systematic mutation set PMID:24360837
- GCD7 (translation initiation factor eIF2B subunit beta): null, heterozygous diploid, systematic mutation set PMID:24360837
- GIS4 (Gis4p): null, classical genetics PMID:18757815; null, heterozygous diploid, systematic mutation set PMID:24360837; null, homozygous diploid, systematic mutation set PMID:24360837
- GPM3 (phosphoglycerate mutase family protein GPM3): null, heterozygous diploid, systematic mutation set PMID:24360837
- GRE2 (methylglyoxal reductase (NADPH-dependent) GRE2): null, classical genetics PMID:16598690
- HAL5 (protein kinase HAL5): null, classical genetics PMID:10207057; null, homozygous diploid, systematic mutation set PMID:24360837
- HOG1 (mitogen-activated protein kinase HOG1): null, homozygous diploid, systematic mutation set PMID:24360837
- HOL1 (Hol1p): gain of function, classical genetics PMID:2405251
- HPR1 (Hpr1p): null, classical genetics PMID:12395202
- NCS2 (Ncs2p): null, classical genetics PMID:17018299
- PCL2 (cyclin PCL2): null, classical genetics PMID:9843683
- PEX32 (Pex32p): null, heterozygous diploid, systematic mutation set PMID:24360837
- PHO80 (Pho80p): null, classical genetics PMID:12077337
- PHO85 (cyclin-dependent serine/threonine-protein kinase PHO85): null, classical genetics PMID:9843683; null, classical genetics PMID:12077337
- PMP3 (Pmp3p): null, classical genetics PMID:10835350; null, homozygous diploid, systematic mutation set PMID:24360837; null, classical genetics PMID:26303201
- POP1 (ribonuclease P/MRP protein subunit POP1): null, heterozygous diploid, systematic mutation set PMID:24360837
- POP4 (RNase P/RNase MRP complex subunit): null, heterozygous diploid, systematic mutation set PMID:24360837
- POP7 (ribonuclease P/MRP protein subunit POP7): null, heterozygous diploid, systematic mutation set PMID:24360837
- RHO5 (Rho family GTPase RHO5): null, heterozygous diploid, systematic mutation set PMID:24360837
- RIB4 (lumazine synthase RIB4): null, systematic mutation set PMID:16598687
- RPB9 (DNA-directed RNA polymerase II core subunit RPB9): null, classical genetics PMID:12395202
- RPR2 (ribonuclease P protein subunit RPR2): null, heterozygous diploid, systematic mutation set PMID:24360837
- RSP5 (NEDD4 family E3 ubiquitin-protein ligase): reduction of function, classical genetics PMID:29106511
- RVS167 (amphiphysin): null, classical genetics PMID:9843683
- SAT4 (serine/threonine protein kinase SAT4): null, classical genetics PMID:10207057; null, homozygous diploid, systematic mutation set PMID:24360837; null, classical genetics PMID:25117470
- SNF1 (AMP-activated serine/threonine-protein kinase catalytic subunit SNF1): null, classical genetics PMID:18757815
- SNF7 (ESCRT-III subunit protein SNF7): unspecified, classical genetics PMID:15925308
- SPT16 (chromatin-remodeling protein SPT16): null, heterozygous diploid, systematic mutation set PMID:24360837
- SRO7 (Rab GTPase-binding protein SRO7): null, homozygous diploid, systematic mutation set PMID:24360837
- STD1 (Std1p): null, heterozygous diploid, systematic mutation set PMID:24360837
- STP22 (ubiquitin-binding ESCRT-I subunit protein STP22): null, homozygous diploid, systematic mutation set PMID:24360837
- SVP26 (Svp26p): null, heterozygous diploid, systematic mutation set PMID:24360837
- TCO89 (Tco89p): null, classical genetics PMID:17298473
- TOP2 (DNA topoisomerase 2): conditional, classical genetics, permissive temperature (30°C) PMID:16364307
- TRK1 (Trk1p): null, homozygous diploid, systematic mutation set PMID:24360837
- UGP1 (UTP glucose-1-phosphate uridylyltransferase): repressible, classical genetics PMID:9252577
- VMA10 (H(+)-transporting V1 sector ATPase subunit G): null, systematic mutation set PMID:16598687
- VPS20 (ESCRT-III subunit protein VPS20): null, homozygous diploid, systematic mutation set PMID:24360837
- VPS34 (phosphatidylinositol 3-kinase VPS34): null, systematic mutation set PMID:16598687
- VPS75 (Vps75p): null, classical genetics PMID:19172749
- YJL218W (acetyltransferase): null, classical genetics, slight increase in salt sensitivity with a reduction in cell membrane integrity PMID:35689329
- YOR008C-A (uncharacterized protein): null, heterozygous diploid, systematic mutation set PMID:24360837; null, homozygous diploid, systematic mutation set PMID:24360837
- ZNG1 (GTP-dependent zinc transferase): null, homozygous diploid, systematic mutation set PMID:24360837

Parent terms: is a resistance to chemicals: decreased
